Pathway: prolidase deficiency pathway
Species: Rattus norvegicus
Database: Rat Genome Database Pathway Ontology annotations
Description: A rare autosomal recessive disorder resulting from alterations in collagen metabolism and due to defects in the prolidase PEPD gene. The condition is manifested in skin ulcers and mental retardation.
Identifier: PW:0002181
Parent terms: is a inborn error of amino acid metabolism pathway; is a genetic skin disease pathway
Evidence codes: ISO sequence orthology

Genes annotated directly: ISO from SMPDB (20):
- Pycr2 (pyrroline-5-carboxylate reductase 2)
- P4ha3 (prolyl 4-hydroxylase subunit alpha 3)
- Dao (D-amino-acid oxidase)
- Eprs1 (glutamyl-prolyl-tRNA synthetase 1)
- Asl (argininosuccinate lyase)
- Got1 (glutamic-oxaloacetic transaminase 1)
- Gamt (guanidinoacetate N-methyltransferase)
- Nos1 (nitric oxide synthase 1)
- Aldh4a1 (aldehyde dehydrogenase 4 family, member A1)
- Ass1 (argininosuccinate synthase 1)
- Ckb (creatine kinase B)
- Slc25a15 (solute carrier family 25 member 15)
- Oat (ornithine aminotransferase)
- Rars2 (arginyl-tRNA synthetase 2, mitochondrial)
- Glud1 (glutamate dehydrogenase 1)
- Prodh1 (proline dehydrogenase 1)
- Arg1 (arginase 1)
- Otc (ornithine transcarbamylase)
- Cps1 (carbamoyl-phosphate synthase 1)
- Gatm (glycine amidinotransferase)
